GO term: cytoplasmic side of rough endoplasmic reticulum membrane
Species: Mus musculus
Database: Gene Ontology annotations
Description: The leaflet of the rough endoplasmic reticulum membrane that faces the cytoplasm, including any protein embedded in, attached to, or peripherally associated with it.
Identifier: GO:0098556
Parent terms: is a cytoplasmic side of endoplasmic reticulum membrane; part of rough endoplasmic reticulum membrane
Aspect: cellular component
Evidence codes: IEA electronic annotation; ISO sequence orthology; ISS sequence or structural similarity

Genes annotated directly (3):
- Alg5 (ALG5 dolichyl-phosphate beta-glucosyltransferase): is active in, ISS; IEA; ISO
- Gnrh1 (gonadotropin releasing hormone 1): located in, ISO; IEA
- Epm2a (epilepsy, progressive myoclonic epilepsy, type 2 gene alpha): located in, ISS; IEA; ISO

Genes annotated directly: located in, ISS (4):
Rpl27 Rps26 Rps28 Rps29
